Organism: Mus musculus
Source: Alliance of Genome Resources curated wild-type expression
Aspect: anatomical structure

Genes expressed here (187):
- Vegfb: (TS22, immunohistochemistry) PMID:10340753; (TS22, RNA in situ) PMID:10340753
- Prrx2: (TS22, RNA in situ) PMID:1680375
- Mmp3: (TS21, immunohistochemistry) PMID:11566859
- Grb10 (growth factor receptor bound protein 10): (TS22, knock-in reporter) PMID:12829789; (TS22, immunohistochemistry) PMID:12829789; 1 more
- Hdac2: (TS21, RNA in situ) PMID:20979029
- Bmp7: (TS22, RNA in situ) PMID:7605753; (TS21, RNA in situ) PMID:7490098
- Ttc3: (TS21, RNA in situ) PMID:10473140; (TS22, RNA in situ) PMID:10473140
- Ccdc80: (TS22, RNA in situ) PMID:15325258
- Reck: (TS21, RNA in situ) PMID:17298979
- Chrdl1: (TS21, RNA in situ) PMID:11118896
- Bmp5: (TS22, RNA in situ) PMID:9012517; (TS21, RNA in situ) PMID:7958439
- Sts: (TS22, RNA in situ) PMID:9348204
- Ptp4a1: (TS22, RNA in situ) PMID:10194868; (TS21, RNA in situ) PMID:10194868
- Ctdnep1: (TS22, knock-in reporter) PMID:25155999
- Papss2: (TS21, RNA in situ) PMID:17436279
- Egr1 (early growth response 1): (TS22, RNA in situ) PMID:2351070
- Tgfb3: (TS22, RNA in situ) PMID:1707784
- Glmn: (TS22, RNA in situ) PMID:15053987
- Hdac3 (histone deacetylase 3): (TS21, RNA in situ) PMID:20979029
- Cyp26a1: (TS22, RNA in situ) PMID:11744378; (TS21, RNA in situ) PMID:10354487
- Sox9: (TS21, RNA in situ) PMID:7704017; (TS21, RNA in situ) PMID:12381733; 3 more
- Shc4 (SHC (Src homology 2 domain containing) family, member 4): (TS22, immunohistochemistry) PMID:21117147
- Gdf5: (TS22, RNA in situ) PMID:9012517
- Mef2c: (TS21, RNA in situ) PMID:8026334
- Dipk2a: (TS22, RNA in situ) PMID:18651652
- Runx2: (TS22, RNA in situ) PMID:16434237; (TS22, RNA in situ) PMID:15042706
- Arnt (aryl hydrocarbon receptor nuclear translocator): (TS21, RNA in situ) PMID:11025203
- Ano3: (TS22, RNA in situ) PMID:18729231
- Flnb: (TS21, knock-in reporter) PMID:17635842; (TS22, knock-in reporter) PMID:17635842
- Hsph1 (heat shock 105kDa/110kDa protein 1): (TS22, immunohistochemistry) PMID:9431456
- Timp2: (TS21, RNA in situ) PMID:7768998
- Atf2: (TS22, RNA in situ) PMID:8538792
- Sned1: (TS22, RNA in situ) PMID:15162516
- Musk: (TS22, RNA in situ) PMID:7624144
- Sh3pxd2b: (TS22, RNA in situ) PMID:20137777
- Pten: (TS22, immunohistochemistry) PMID:9990064
- Neo1: (TS21, RNA in situ) PMID:9441666
- Cthrc1: (TS22, RNA in situ) PMID:16678498; (TS22, immunohistochemistry) PMID:16678498
- Evc2 (EvC ciliary complex subunit 2): (TS21, immunohistochemistry) PMID:19251731
- Ncam1 (neural cell adhesion molecule 1): (TS22, RT-PCR) PMID:7588068
- Fancc (Fanconi anemia, complementation group C): (TS21, RNA in situ) PMID:8789444
- Esr1: (TS22, immunohistochemistry) PMID:18513276
- Tacc3: (TS21, RNA in situ) PMID:11025203
- Ofcc1 (orofacial cleft 1 candidate 1): (TS22, RNA in situ) PMID:19766735
- Neurl1a: (TS21, RNA in situ) PMID:11997106
- Myog: (TS22, RT-PCR) PMID:7588068
- Aimp1: (TS21, RNA in situ) PMID:9770485; (TS21, RNA in situ) PMID:11232242
- Plagl1: (TS21, RNA in situ) PMID:21305342
- Cnmd: (TS21, RNA in situ) PMID:10213081; (TS21, RNA in situ) PMID:11680695
- Fgfr2: (TS22, RNA in situ) PMID:1667382; (TS22, RNA in situ) PMID:8393815; 2 more
- Grn: (TS22, RNA in situ) PMID:12889069
- Evc: (TS21, immunohistochemistry) PMID:19251731
- Nrp2: (TS21, RNA in situ) PMID:11442635
- Tal1: (TS22, immunohistochemistry) PMID:8118024
- Mia (MIA SH3 domain containing): (TS21, RNA in situ) PMID:8621736
- Ckm: (TS22, RT-PCR) PMID:7588068
- Ano9: (TS22, RNA in situ) PMID:18729231
- Spp1: (TS21, immunohistochemistry) PMID:9614184; (TS22, RNA in situ) PMID:11685542
- Gtf2ird1: (TS22, immunohistochemistry) PMID:12971990; (TS21, immunohistochemistry) PMID:12971990
- Ihh: (TS21, RNA in situ) PMID:11566859
- Peg10 (paternally expressed 10): (TS22, RNA in situ) PMID:15716091
- Foxl2: (TS22, immunohistochemistry) PMID:26134413
- Epha2 (Eph receptor A2): (TS22, immunohistochemistry) PMID:8183555
- Spred2: (TS21, knock-in reporter) PMID:20882678
- Scube2: (TS22, RNA in situ) PMID:21822616
- Hdac1: (TS21, RNA in situ) PMID:20979029
- Xbp1: (TS22, RNA in situ) PMID:11685542; (TS22, RNA in situ) PMID:7693055
- Prelp: (TS22, immunohistochemistry) PMID:11731272
- Ncor2: (TS21, RNA in situ) PMID:10097068
- Wls (wntless WNT ligand secretion mediator): (TS21, RNA in situ) PMID:25727890
- Acta1: (TS22, RT-PCR) PMID:7588068
- Timp1: (TS21, RNA in situ) PMID:1480037; (TS21, RNA in situ) PMID:2120112; 2 more
- Postn: (TS21, immunohistochemistry) PMID:18040074
- Myh8: (TS22, RT-PCR) PMID:7588068
- Ptprv: (TS22, knock-in reporter) PMID:15042706; (TS22, RNA in situ) PMID:15042706
- Mmp2: (TS21, immunohistochemistry) PMID:11566859
- Ano6: (TS22, RNA in situ) PMID:22936354; (TS22, RNA in situ) PMID:18729231; 1 more
- Qsox1: (TS21, immunohistochemistry) PMID:18034316
- Mef2d: (TS22, RT-PCR) PMID:7588068
- Adam12: (TS21, RNA in situ) PMID:9622634
- Fgfr1: (TS22, RNA in situ) PMID:1667382
- Ccn1 (cellular communication network factor 1): (TS21, RNA in situ) PMID:1419914
- Serpine2: (TS21, RNA in situ) PMID:8306878
- Pth1r: (TS22, RNA in situ) PMID:7524627; (TS21, RNA in situ) PMID:11566859
- Col1a1: (TS22, RNA in situ) PMID:11685542; (TS22, RNA in situ) PMID:15042706; 2 more
- Pbx1: (TS21, immunohistochemistry) PMID:11566859; (TS22, immunohistochemistry) PMID:11566859
- Prdm16: (TS22, RNA in situ) PMID:19853285
- Aoc3: (TS22, immunohistochemistry) PMID:18729210
- Ccn2: (TS22, RNA in situ) PMID:15981023; (TS22, RNA in situ) PMID:12712324
- Hoxa4 (homeobox A4): (TS21, RNA in situ) PMID:2576648
- Gdf3: (TS22, RNA in situ) PMID:1480182
- Cdh11: (TS22, RNA in situ) PMID:7750649
- Ncoa1: (TS21, RNA in situ) PMID:9708794
- Crebbp: (TS22, immunohistochemistry) PMID:10610021
- Ptprs: (TS22, RNA in situ) PMID:9784606
- Mllt3: (TS22, knock-in reporter) PMID:12242306
- Hspa8: (TS22, immunohistochemistry) PMID:9431456
- Cdh15: (TS22, RT-PCR) PMID:7588068
- Myl1: (TS22, RT-PCR) PMID:7588068
- Ptprd: (TS22, RNA in situ) PMID:9784606
- Pam16: (TS22, immunohistochemistry) PMID:12704206
- Grb7: (TS22, immunohistochemistry) PMID:39343875
- Efemp1: (TS22, RNA in situ) PMID:12915309
- Rgs12: (TS22, immunohistochemistry) PMID:16145674
- Cpa6: (TS22, RNA in situ) PMID:15950771
- Scx: (TS21, RNA in situ) PMID:12168674
- Chst13: (TS22, RNA in situ) PMID:15953540
- Sulf1: (TS22, RNA in situ) PMID:17116694
- Alx1: (TS21, RNA in situ) PMID:9676189
- Comp: (TS21, immunohistochemistry) PMID:11052496
- Tfdp1: (TS22, RNA in situ) PMID:9000141
- Enpp2: (TS22, RNA in situ) PMID:10473125
- Edil3: (TS22, knock-in reporter) PMID:27505251
- Foxa3 (forkhead box A3): (TS21, RNA in situ) PMID:8187630
- Lgals3: (TS22, RNA in situ) PMID:7655085
- Chrd: (TS21, RNA in situ) PMID:10767089
- Col10a1: (TS21, immunohistochemistry) PMID:11566859; (TS22, RNA in situ) PMID:15981023; 2 more
- Kcnj15: (TS22, RNA in situ) PMID:10906485
- Cd2ap: (TS21, immunohistochemistry) PMID:18177421
- Frs2: (TS22, RNA in situ) PMID:15094036
- Chrng: (TS22, RT-PCR) PMID:7588068
- Htra1: (TS22, RNA in situ) PMID:14973287
- Fgfr3: (TS21, RNA in situ) PMID:11566859; (TS22, RNA in situ) PMID:10571691; 2 more
- Matn1: (TS22, immunohistochemistry) PMID:8665920; (TS22, RNA in situ) PMID:8665920
- Fgf6: (TS22, RT-PCR) PMID:7588068
- Ep300: (TS22, immunohistochemistry) PMID:10610021
- Mdk: (TS21, immunohistochemistry) PMID:7867507; (TS22, immunohistochemistry) PMID:7867507
- Btg3: (TS22, RNA in situ) PMID:9632145
- Itgb5: (TS22, RNA in situ) PMID:11936189
- Vegfa (vascular endothelial growth factor A): (TS22, RNA in situ) PMID:7647376
- Capn2: (TS22, RNA in situ) PMID:18415939
- Sparc: (TS22, RNA in situ) PMID:11685542
- Nsdhl: (TS22, immunohistochemistry) PMID:19631568
- Myf5: (TS22, RT-PCR) PMID:7588068
- Cdkn1c: (TS21, immunohistochemistry) PMID:11677056
- Pkd1: (TS21, RNA in situ) PMID:10213389
- Col27a1 (collagen, type XXVII, alpha 1): (TS22, immunohistochemistry) PMID:17331945
- Hspg2: (TS22, immunohistochemistry) PMID:9337134; (TS21, RNA in situ) PMID:9337134
- Fgf18: (TS22, RNA in situ) PMID:16123981
- Mmp9: (TS21, immunohistochemistry) PMID:11566859
- Aff3: (TS21, RNA in situ) PMID:12079280
- Aspn: (TS21, RNA in situ) PMID:11152695
- Rwdd2b: (TS22, RNA in situ) PMID:10729227
- Lum: (TS22, immunohistochemistry) PMID:12128073
- Tcf7: (TS22, RNA in situ) PMID:8223271; (TS21, RNA in situ) PMID:8223271
- Hlx: (TS22, RNA in situ) PMID:8901056
- Clec3a: (TS22, immunohistochemistry) PMID:29146595
- Noa1: (TS22, RNA in situ) PMID:16380119
- Pthlh: (TS21, RNA in situ) PMID:11566859; (TS22, knock-in reporter) PMID:16355280
- Fxn: (TS22, RNA in situ) PMID:9331900
- Gba1 (glucosylceramidase beta 1): (TS22, RNA in situ) PMID:11749048
- Fgf8: (TS22, RNA in situ) PMID:10381577
- Ror2: (TS22, immunohistochemistry) PMID:19785987; (TS21, knock-in reporter) PMID:10700182; 2 more
- Col2a1: (TS21, immunohistochemistry) PMID:11566859; (TS22, RNA in situ) PMID:17579353; 8 more
- Sulf2: (TS22, RNA in situ) PMID:17116694
- S1pr3: (TS22, RNA in situ) PMID:11443127
- Tgfbi: (TS21, RNA in situ) PMID:10913330; (TS22, RNA in situ) PMID:10913330; 1 more
- Twsg1: (TS21, immunohistochemistry) PMID:16905550
- Tgfb1: (TS22, RNA in situ) PMID:2015789; (TS22, immunohistochemistry) PMID:1955457
- Dixdc1: (TS22, RNA in situ) PMID:16378754
- Wtip (WT1 interacting protein): (TS22, RNA in situ) PMID:19785987; (TS22, immunohistochemistry) PMID:19785987
- Hoxa5 (homeobox A5): (TS21, RNA in situ) PMID:2891502
- Grb14 (growth factor receptor bound protein 14): (TS22, immunohistochemistry) PMID:39343875
- Dhrs3: (TS22, RNA in situ) PMID:9853961
- Creb3l1: (TS22, RNA in situ) PMID:11685542
- Fgfr4: (TS22, RNA in situ) PMID:1723680
- Fgf17: (TS22, RNA in situ) PMID:10381577
- Myod1: (TS22, RT-PCR) PMID:7588068
- Col5a1: (TS22, RNA in situ) PMID:17024418
- Rps6ka6: (TS21, RNA in situ) PMID:12711546
- Cpxm1: (TS21, RNA in situ) PMID:10073577
- Myh3: (TS22, RT-PCR) PMID:7588068
- P3h4 (prolyl 3-hydroxylase family member 4 (non-enzymatic)): (TS22, RNA in situ) PMID:23959653; (TS21, immunohistochemistry) PMID:23959653
- Elavl1: (TS21, immunohistochemistry) PMID:26853752
- Cyp26b1 (cytochrome P450, family 26, subfamily b, polypeptide 1): (TS22, RNA in situ) PMID:11744378
- Pdgfc: (TS22, immunohistochemistry) PMID:11744381
- Dtna: (TS21, immunohistochemistry) PMID:15261837
- Adgrg6 (adhesion G protein-coupled receptor G6): (TS21, knock-in reporter) PMID:31215653
- Hmga2: (TS22, RNA in situ) PMID:9824208
- Ccnd2: (TS21, RNA in situ) PMID:18311721
- Pdgfra: (TS22, RNA in situ) PMID:1451656
- Ptn (pleiotrophin): (TS22, immunohistochemistry) PMID:7867507
- Sp7: (TS22, immunohistochemistry) PMID:17579353; (TS22, RNA in situ) PMID:15042706
- Adamts9: (TS22, RNA in situ) PMID:15939373
- Pbx3: (TS21, RNA in situ) PMID:16434237
- Pax1: (TS21, RNA in situ) PMID:8187635
- Sim2: (TS21, RNA in situ) PMID:8661115

Structure: rib cartilage condensation
Identifier: EMAPA:17678
Parent terms: is a pectoral-thoracic cartilage condensation; part of axial skeleton thoracic region
Child terms with annotated genes: T1 rib cartilage condensation (2); T2 rib cartilage condensation (3); T3 rib cartilage condensation (2); T4 rib cartilage condensation (1); T5 rib cartilage condensation (1); T6 rib cartilage condensation (1); T7 rib cartilage condensation (1)
